GO term: aerotaxis
Species: Pseudomonas aeruginosa PAO1
Database: Gene Ontology annotations
Description: The directed movement of a motile cell or organism in response to environmental oxygen.
Identifier: GO:0009454
Synonyms: taxis in response to atmospheric oxygen
Parent terms: is a chemotaxis; is a energy taxis
Child terms with annotated genes: positive aerotaxis (2)
Aspect: biological process
Evidence codes: IMP mutant phenotype

Genes annotated directly (2):
- aer2 (aerotaxis transducer Aer2): involved in, IMP PMID:14987771
- aer (aerotaxis receptor Aer): involved in, IMP PMID:14987771
